Disease: Colitis-Associated Neoplasms
Species: Homo sapiens
Database: Rat Genome Database disease ontology annotations
Description: Colonic neoplasms associated with chronic inflammation conditions such as ULCERATIVE COLITIS and CROHN DISEASE. (MESH)
Identifier: DOID:9004831
Synonyms: Colitis-Associated Cancer; Colitis-Associated Colon Cancer; Colitis-Associated Colorectal Cancer
Parent terms: is a Colonic Neoplasms
Evidence codes: IEP expression pattern; ISO sequence orthology

Genes annotated directly (6):
- BIRC3 (baculoviral IAP repeat containing 3): ameliorates, ISO PMID:26037070 | disease progression, IEP PMID:23388545
- CCL4L2 (C-C motif chemokine ligand 4 like 2): treatment, IEP PMID:26711554
- CYP24A1 (cytochrome P450 family 24 subfamily A member 1): treatment, ISO PMID:31877961
- MAPK14 (mitogen-activated protein kinase 14): ameliorates, ISO PMID:29907597; ISO PMID:30541887 | exacerbates, ISO PMID:24684847
- MIR31 (microRNA 31): exacerbates, ISO PMID:28600172
- MYD88 (MYD88 innate immune signal transduction adaptor): ameliorates, ISO PMID:21519141; ISO PMID:26712311 | exacerbates, ISO PMID:29960049; ISO PMID:30650348
